Abnormal atrioventricular valve morphology
Homo sapiens, Human Phenotype Ontology gene annotations

An abnormality of an atrioventricular valve.

Identifier: HP:0006705
Synonyms: Abnormality of the atrioventricular valves
Parent terms: is a Abnormal heart valve morphology
Child terms with annotated genes: Abnormal mitral valve morphology (166); Abnormal tricuspid valve morphology (49); Imperforate atrioventricular valve (1)

Genes with this phenotype in their diseases (1):
- CLIC2 (CLIC family member 2): X-linked intellectual disability-cardiomegaly-congestive heart failure syndrome (ORPHA:324410, frequent)

Further genes annotated to more specific terms (190):
ABCC6, ACTC1, ADAMTS15, ADNP, AEBP1, AGGF1, AGR2, ALG5, ALG9, AMOTL1, ANK1, ARVCF, ATP6V1E1, ATXN7L3, B3GALT6, B3GAT3, BAZ1B, BCOR, BGN, BICC1, BRAF, BRF1, BUD23, CBS, CCDC22,
CCNQ, CHD7, CHST14, CHST3, CIROZ, CITED2, CLIP2, COL1A1, COL1A2, COL2A1, COL3A1, COL5A1, COL5A2, COMT, COX7B, CREBBP, DAW1, DCHS1, DNAJB11, DNAJC30, DPYSL5, DSE, DZIP1, EIF4H, ELN,
ENPP1, EP300, EXTL3, FBN1, FBN2, FBXO22, FGFR1, FIBP, FKBP6, FLNA, FMN2, FMR1, FOXF1, FREM1, GALE, GANAB, GATA4, GATA6, GBA1, GJA1, GNB2, GNPTAB, GP1BB, GTF2I, GTF2IRD1,
GTF2IRD2, HCCS, HCN4, HEXB, HGD, HIRA, HNRNPH2, HRAS, IFIH1, IFT140, IPO8, JMJD1C, JPH2, KRAS, LIMK1, LMNA, LRPPRC, LTBP3, LZTR1, MAP3K7, MAPK1, MCTP2, MED12, METTL27, MFAP5,
MLXIPL, MMP14, MMP2, MMP21, MTX2, MYCN, MYH6, MYH7, MYPN, MYRF, NCF1, NDUFB11, NEK8, NF1, NKX2-5, NONO, NOTCH1, NPR3, NR6A1, NXN, PCGF2, PIK3CA, PKD1, PKD2, PLD1,
PLOD1, PLXND1, POLG, POLR1A, PRDM5, PRG4, PTPN11, RAF1, RFC2, ROBO1, ROR2, RPL5, RPS6KA3, RPS6KC1, RREB1, RYR1, SACS, SEC24C, SELENON, SF3B4, SH3PXD2B, SKI, SLC29A3, SLC34A2, SLC6A6,
SMAD2, SMAD3, SMARCA4, SPRED1, SPRED2, STX1A, TAB2, TBL2, TBX1, TBX20, TBX5, TGFB2, TGFBR1, TGFBR2, THBS2, TLL1, TMEM260, TMEM270, TMEM94, TNXB, TPM1, TPM2, TPM3, TRAF7, TRIM33,
TTN, TWNK, UFD1, UGGT1, VPS13B, VPS35L, VPS37D, VWF, WASHC5, XYLT1, XYLT2, YY1, ZIC3, ZMPSTE24, ZNF469
